Organism: Canis lupus familiaris
Source: Gene Ontology annotations
Aspect: biological process
Evidence codes: IEA electronic annotation

Genes annotated directly (2):
- ACO1 (aconitase 1): involved in, IEA
- SNCA (synuclein alpha): involved in, IEA

GO term: response to iron(II) ion
Any process that results in a change in state or activity of a cell or an organism (in terms of movement, secretion, enzyme production, gene expression, etc.) as a result of an iron(II) ion stimulus.
Identifier: GO:0010040
Synonyms: response to iron(II)
Parent terms: is a response to iron ion
